Gene set: EPH-ephrin mediated repulsion of cells
Species: Homo sapiens
Database: Harmonizome dataset Reactome Pathways 2024
Link: https://reactome.org/PathwayBrowser/#/R-HSA-3928665
Set type: pathway
Association: protein-pathway associations from curated pathways
Measurement: association by literature curation

Genes (51):
AP2A2, CLTC, FYN, EPHA7, EFNB3, PSENEN, EPHA2, AP2S1, EPHA1, EPHA5, AP2M1, EPHA4, RAC1, CLTB, EFNA5, CLTCL1, APH1A, EFNA1, SRC, AP2B1, APH1B, EPHA6, CLTA, EPHA3, EPHB6,
NCSTN, ACTB, VAV3, EFNA2, EPHB1, EPHB4, EPHB2, TIAM1, EFNB1, EPHA10, EPHA8, EFNA3, ACTG1, MMP9, MMP2, AP2A1, EFNA4, EPHB3, LYN, PSEN2, VAV2, ADAM10, DNM1, YES1, EFNB2,
PSEN1
